Organism: Homo sapiens
Source: Harmonizome dataset Klijn et al., Nat. Biotechnol., 2015 Cell Line Gene Expression Profiles
Set type: cell line
Association: gene-cell line associations by differential expression of gene across cell lines
Measurement: gene expression by RNA-seq

High expression (742):
WDR53, NAA15, TIMMDC1, CMYA5, TMED10P1, MPZL1, SIRT5, TMEM41A, ATP13A3, ABRAXAS2, STK3, GMPS, SLC16A1, PUF60, MAP7D3, MOB4, ZRANB1, GTF3C3, ABCE1, C8orf33, BCCIP, OTUD6B-AS1, OTUD6B, LOC100287290, LOC220729,
ZNF623, PSME3IP1, MROH1, LOC399491, SF3B1, FAM86FP, ZFP41, SENP2, PYCR3, GSDMD, GFM1, ILRUN, DDX60L, GLRX3, DDX60, TUBGCP2, NR4A2, RAD23B, LOC257396, HSF1, FYTTD1, OPA1, TAF1A-AS1, BUB3, MEAK7,
TBCCD1, CDC5L, RARRES1, LOC100506499, PABPC3, NDUFAF6, DNAJB1, ZNF7, MAP3K13, EEF1D, PSMF1, MALINC1, ARHGEF37, LSG1, HTATSF1, UTP4, DUS2, RNF168, ZNF707, HSDL2, STK24, SMC5-DT, ZNF544, DDRGK1, NOP58,
TMEM45A, BCAS2, RRP15, PRDX6, ADGRG4, RIDA, CSNK1A1, YME1L1, DPY19L4, COMMD5, SELENOT, COQ10B, SENP5, PAK2, HSPE1-MOB4, MIR937, DHX36, ADAT1, TTC1, CCDC18, DCTD, EXOC3-AS1, FBXO45, DDX47, PCYT1A,
GPR180, UCHL3, PIGX, ABCF3, PLRG1, NSUN2, AIMP1, TYW2, PCNA, CHML, GADD45A, MRPL47, CSDE1, GATB, RBBP8, CHRAC1, ST7L, EIF4G1, RPAP2, MRPL2, ZFP91, FRMD3, PPP1R2, DHX32, ANKRD26,
CLTRN, RPL8, ARHGAP29, RBM34, MMGT1, GFUS, PRIMPOL, LY6E, CYC1, ALG3, ING2, TENT4B, ZNF34, DBT, C4orf36, COMMD2, BRD7, OTUD4, RFC4, LOC100049716, PALB2, NSFL1C, ZC3H3, PTK2, GLMN,
PRPF4, CAPZA1, RAB33B, OTUD1, ZNF16, N4BP1, GFOD1, DNAJA2, WDR77, HSP90AB1, SLC31A2, KPNA4, BOP1, ZFTRAF1, ITGA2, CCNE2, BLZF1, F3, PTDSS1, NANS, INPP5A, CEPT1, LOC100129361, RRP36, TRMT6,
HSPD1, MTRNR2L2, IWS1, CCT5, DNTTIP2, DLG1, HERC6, WAC, ACAP2, POGLUT1, ERCC3, SH3D19, TOMM20, NCBP1, DNAJB11, EIF5, COPS5, MEA1, KRABD5, GRAMD2B, TNFAIP3, NAA50, ZFP91-CNTF, PIGY, ZNF304,
PSMD2, BMS1, BCO2, MOCS2, EEF1AKMT2, MYH15, SIRPB2, PDCL3P4, MASTL, DPYD, SHARPIN, OXTR, COTL1, FGFR3, CYRIB, CDH3, CUL2, RPL7L1, DCUN1D1, SPTLC1, SLC52A2, OASL, CAGE1, PRNP, EBAG9,
FLJ23867, RIPK2, XPA, LOC728975, ZNF367, TMEM39A, HAP1, TMOD3, SETD7, ACP7, KIF5B, RIGI, ANAPC10, PPP4R1, SLC9A3-OT1, FAM120A, PRKAR2A-AS1, CGAS, VIRMA, PPP1R26-AS1, NBN, AOX2P, MRPS10, SWI5, SDHAP2,
NEMP2, ST3GAL1, IPO5, TXNRD3, MIR4754, NSRP1, COPS4, EIF5A2, LARP1B, MAL2, OXNAD1, ACKR2, DCTN5, RARS1, RAD18, LRCH3, BCL2L2, CCNC, ADCK5, USP38, PARL, EHHADH, ATG7, F11R, SDCBP2,
SACK1H, ATAD2, IQCC, ZMYND15, VPS9D1-AS1, AGO2, RPS26, TAF2, XPO5, DNAH14, CCNYL1, CAMK2N2, ZNF765, ZNF252P, PLEKHA1, RBM22, LOC728613, MIR1291, DHDH, MUC4, ZMAT2, LOC100506083, NCBP2AS2, FHIP1A, B3GALNT2,
GNAI3, NSMCE2, EXOSC4, ZBED8, NOP56, TFRC, NCK1, FBXO4, NCF2, LAMC2, OSR2, LAMA3, METTL18, SAP130, ZNF525, MAGEF1, TGM1, OSGIN2, CENPL, ZNF813, OSTF1, TRAPPC6B, CCDC50, PHF20L1, POLR2K,
FERRY3, CTBP2, CASP8AP2, PEX3, C22orf46P, USP31, MYH16, IQANK1, ANPEP, RHPN1-AS1, EIF4E, TNKS2-DT, TM4SF19-DYNLT2B, DDX19B, PRMT5, MTRR, PRRG4, TIMM23, SCRIB, OSGEP, SH3RF1, TXNDC9, ACTRT3, FTO-IT1, FBXL3,
HSPBP1, UBQLN1, HIGD1A, GPATCH4, CYB5R1, DEMA1, UBE2D3, AFAP1L1, EIF2S1, HDGF, ZDHHC5, PALLD, TMEM40, KRT7, OXCT1, MAPKAP1, LRRC8E, NAA35, NETO2, ITGAM, CEP19, SNORA2C, PPIG, QRSL1, SPOCK2,
NIPAL2, OGFOD1, DEK, SAV1, CXCL16, ATF7IP, GRAMD2A, CHKA, PRMT5-AS1, THUMPD3-AS1, LOC100131262, NUDCD1, SRCAP, ZNF696, PRKCI, MCM9, NIP7, POPDC2, HEATR3, SDHAP1, EHHADH-AS1, PAK1IP1, SPIN1, ZNF346, C6orf132,
BRD4, BYSL, CLN5, TIGD5, MYEOV, MRPS18A, FAM91A1, RASAL2-AS1, SLC71A3P, MGST1, PPP3CA, CFAP418, HACD2, PHLDB2, SPAG1, PRMT9, PITPNM3, MAP2K1, B4GALT4, MAF1, ZNF274, MRPL13, NUDT21, PRPF38B, PANK2,
LOC100132240, ATP5PB, MRPL51, ZNF324, IL1RAP, PABPC1, YWHAZ, MAP3K2, DOCK9, CLCC1, ELF2, ARHGAP10, HNRNPF, MAGOHB, ZNF468, VPS35, BZW1, MTERF3, SRD5A1, FOXJ2, ALS2CL, HPRT1, CLDN1, NDFIP2, DIS3,
PRIM1, MAP6D1, RPL35A, MATN2, CLMB, PPP1R2B, ZNF571-AS1, DMC1, ACTL6A, MIR939, ZNF354A, TAMM41, RC3H2, MBNL2, PSMD5, MYO1B, DPH3P1, PTGES, NCOA7, BDH1, SLX4IP, GYG1, FERMT1, HSPA4, MIR4775,
TSEN34, LOC389247, EMG1, IL4R, TOX4, RAP1A, TMA16, ERC1, LOC100130746, MTDH, MFSD1, MRPL52, SYNCRIP, TMEM79, THAP9-AS1, NDUFS6, CCT3, IQCJ-SCHIP1, CCNY, HSPE1, FRG1, TTC27, LOC100288842, SCHIP1, IPPK,
PARD3, COPS7A, CLTB, EFR3A, NAF1, POLE3, TATDN2, UBXN7, ZNF17, TM9SF2, NRAS, CPSF1, ZNF134, PTPN2, ZNF778, NPR1, PERP, GPR19, TNK2, PCDH1, AMZ2, PDF, PSMA5, ISG20L2, KARS1,
AKTIP, LINC01278, FAM120AOS, BMAL2, UTP23, PTPN4, RAB3GAP1, HDIP1, LARP1, ECHS1, AKAP8, RIOK3, ATXN1L, RPF2, CARMIL1, PCNA-AS1, TINCR, STX4, LAPTM4B, PFKFB2, PSMB7, PDLIM5, STRAP, G3BP1, MIR4641,
OAT, METTL4, MRPL15, PKD1L2, MAP4K4, ENOX2, TRIM14, FKBP15, UPP1, ELF4, CENPU, DNAJC3-DT, DSE, ANKRD33B, ABCC11, MTPAP, MUC20, MRPS9, CHMP1A, PRSS54, TM4SF19, CHD9, NT5DC1, MTRNR2L1, MB21D2,
KDM2A, RAB23, FGD5-AS1, SCD5, GDPD3, SLMAP, GINS4, ZNF776, NDUFA9, MYNN, PWWP2B, MARS2, SLC45A4, ZNF329, CIZ1, OTULIN, DNAJC21, ZNF551, TRIM39, WAC-AS1, ZCCHC10, MCM3, SELENOF, LSM6, HR,
CFAP263, HSF2BP, NCOA4, AMMECR1L, PODXL, TRAPPC9, PTBP3, CD22, FMNL2, FBXL6, LRBA, ZNF701, MTO1, UBAC2, RUBCN, EIF3E, IER2, NMD3, PIGL, TAOK3, POLR2D, PTCHD3P1, MFN1, ABCD3, RAB12,
TRAPPC2L, TUT7, ZBTB35, HBS1L, INPP4B, GSDMA, KLHL2, SLC16A1-AS1, YBX3, UBE2V2, MTRNR2L8, CHST15, RAD23A, FKBP1A-SDCBP2, TMCO1, PRPF31, DDX11-AS1, NOL7, ALDH1A3, CDIN1, ECE2, EMP1, ETF1, SDHC, NPM1,
SNX31, CLCF1, CRISPLD2, TIGD2, ZNF324B, PWWP2A, LOC100268168, UTP14A, ZNF845, NAA40, LMAN2L, PKN2, CHMP4A, SEC63, PLEC, GGCT, C1orf226, SLC71A2, FKBP4, ABCC5, C1orf74, CACYBP, TOMM6, ISCA1, RYR1,
MMADHC, TMEM267, PDCD10, NDFIP1, KCTD1, GTPBP8, STAT3, PKD2L2, CDC14B, MIR4741, DHRS1, PIGC, CRABP2, MIEF2, WDR33, C19orf48P, ANXA2P2, TMEM44, DYNLT2B, DVL3, MT-TV, RFC1, MRPS18C, HAS3, ZNF28,
PPP2R2D, MKKS, BAG5, SET, CREG1, NAB1, LPP-AS2, CENPN, MRPL50, INTS13, BRIX1, PAQR5, HSP90AB3P, NEURL1, STRIP2, OBI1, SMYD4, LOC100132356, LOC100506634, TRIP13, MOB3B, MRPS18B, CANX, EIF3CL, ERVK3-1,
SMARCA5, RDH13, HBEGF, GPAA1, NDUFS4, FSAF1, SFN, ZNF530, EPC1, IL27RA, PGCKA1, SP6, TIPARP, NFKB1, LOC100130093, MRPS30, DIAPH3

Low expression (827):
SHLD2, GLUD1, LOC439994, KIAA1328, POLG, BTBD1, ANKZF1, MINPP1, NUTM2A-AS1, SCARNA15, C15orf40, SNX27, ILKAP, SCAND2P, CAPN10, POGZ, PTENP1, ADD1, SEC11A, STK25, MRPS11, STX18, CTSK, ZSCAN2, TRIM68,
RPL10, AGAP5, WDR73, ATAD1, ZNF592, POLI, DUSP28, CHD1L, ANKMY1, ZBTB49, GOLGA6L5P, SNORD1A, CROCCP2, SNHG21, COLQ, PTEN, SEMA6A, STK11IP, MICU1, PPP1R7, DTYMK, FARP2, PIGN, CST3, GRB2,
RNPEPL1, SCARNA22, HAUS3, CATSPER2P1, FAM193A, SEPTIN2, HDLBP, SLC35E2A, COPS8, RETREG2, MBLAC2, CTDP1, AP4M1, HTT, TRAPPC8, RNF4, CBLB, IFT54, ASB1, POLN, LDB1, IQUB, TNIP2, CITED1, MTERF4,
PDE4D, LOC642441, TMEM128, COPS9, SNORA70, THAP4, ZDHHC17, FANCI, DET1, SNORA60, PSMB4, LAMTOR4, MIR943, IDH3G, IRF7, CFL1P1, GNG3, ATG4B, TPGS2, UBE2F-SCLY, TMEM168, ZSWIM8-AS1, ARNT, PASK, BBIP1,
EFCAB12, CEP120, WHAMM, VPS36, POLR3A, HDAC4, SWT1, ARB2A, RSAD1, ABCB8, RCBTB1, SMAD2, TECPR1, SNORD1C, NELFA, CNDP2, CERS2, ING5, PI4KB, CACNB4, PAPSS2, ADO, RPRD1A, RAB4B, POFUT4,
PDZD7, RPGR, NME9, TXNL4A, UBE2F, RGMB-AS1, NBDY, VPS72, NDUFA10, TBX10, GPR35, C6orf120, KMT2E, PKLR, CCDC102B, RNF138P1, MIA-RAB4B, ZCWPW2, DNAJC27, SSR4, CHRNB2, GAK, SLC11A1, LYSMD1, ELP2,
ZNF24, ZNF687, SNED1, GUSB, PBXIP1, ARHGAP24, EOLA2-DT, CTBP1, NODAL, TMEM91, POLM, RPL37A, ITGA10, CTBP1-DT, SSBP2, COQ8B, FAM229A, SLC8A2, MMS19, RANGRF, CPSF4, SLC35E2B, DNAI4, SEMA4G, TARS2,
B9D2, GRK4, RELCH, CLK3, TMEM175, NOP14, C18ORF21, IFT140, LMBR1L, TM2D3, ARL3, SEC24C, MIR637, MIR3661, ATP9B, HCN3, WDR11, CFP, IER3IP1, MTRF1L, PSPN, WDR7, ATP5F1A, PPP1R35, ZSWIM8,
PIK3C3, ZNF212, PDIA4, LOC646903, POM121C, PLA2G6, TMEM160, UBE2O, RADX, WDR19, LOC100508329, AKAP13, LINC00957, ENSA, TMOD4, SEMA6C, SNORD58B, CAB39L, CENPC, DNAH6, WBP2, LAGE3, MRPL46, CTBP1-AS, RPL17-C18orf32,
STARD4-AS1, MOB3A, TAF6, LSM8, LOC729088, TCAP, MUC6, ZNF3, RNF115, TTN-AS1, TMEM94, DENND10, RAMAC, SETDB1, GOLGA2P7, POLR2J2, C1orf56, APRG1, SNAPIN, RHOBTB1, SLC2A13, NSG1, CLIC2, ZNF746, ZNF397,
ZNF513, NEK3, NDST2, TTN, PHKG1, TMEM120A, AGAP1, NAIP, ZNF684, TRAPPC14, ZNF396, MIR2277, CDK11A, LRRC37A4P, TRRAP, DCHS1, MCTP1, NSD2, ARHGEF26, STRADA, LOC440300, MBD1, PLCB1, MAGI2, COG5,
ZNF398, SOX12, MGC72080, SLC25A30, TNKS2, DRP2, CNNM2, AAAS, LOC729603, DENND4B, UBL4A, AEN, MKLN1, ZBTB17, ZSCAN30, LOC283693, MAML3, LOC642423, KLHL25, ACVR2B, MECP2, IGFALS, PDE8B, SNORA18, APH1A,
MSS51, CYBC1, CDC42SE1, LZTS2, LOC286437, SNORD59B, HDHD2, PMCH, TRIM4, BCL9, EOLA1-DT, ZKSCAN5, PSMD4, SAMTOR, LRRC28, ZNF236, RUSC1, VPS37D, IPO7, SHOC2, DPY19L3, ARK2N, PDE5A, SCLY, UNK,
KCNIP2, CCNG2, MRPL44, SLC4A1, CCER2, SND1, SNORD58A, PMS2P3, GPR68, UBN2, CROCC, LOC143188, E2F8, TRIQK, PAQR8, CUEDC2, TEPSIN, PIAS2, LDHAL6A, SLC7A5P2, CRTC2, ZSWIM5, CPSF6, HCFC1R1, LRPPRC,
RSPO1, RUNDC3B, AXIN2, CLDN15, CFD, ELAPOR2, HES6, C18orf54, PARPBP, FMNL3, PIP5K1A, CAMKK1, PPP1R27, RFX3, STK36, ZNF580, MOSPD3, CD99L2, SKIC3, MEX3C, CXXC1, CDK11B, SEC23IP, TMUB1, NDUFB8,
BCLAF3, CTDSP1, PLPPR3, SLC27A3, TBCB, CNPY4, GALM, GDI1, IKBKG, MRPL43, TAFAZZIN, ZNF92, GAL3ST4, SCAMP3, PNRC2, RPS27, DBF4B, LETM1, ZNF337, ATG9A, RPRD2, RPS15AP10, LOC100505716, MFF, ANKS1B,
GPRASP1, TNPO3, VPS4B, CROCCP3, TMEM185A, SARS2, PGM2L1, FLOT1, SEM1, COPS7B, MED16, GIGYF2, CSNK1G3, CSTF2T, ZNF394, ARHGAP19, PDE6G, ZNF277, LOC100289561, HAUS7, PER2, CLK2, ATG12, C19orf25, RBM44,
UQCRFS1, GCHFR, ATP7B, HTR2B, KCNJ13, SRPK3, REPIN1, LOC100506124, RTTN, TSPAN7, SNORD55, PEX19, ALKBH4, MIR671, FAM120B, RHBDD1, SNORA13, ACMSD, AAMP, LOC100129917, PLEKHJ1, HEXD, TAF10, FAM149B1, CAPS2,
KMT2E-AS1, HS1BP3, PTCD1, MIR616, NDUFAF7, NSUN5P1, LSMEM1, ACTR1A, TTC31, CTIF, PRPF40B, CDK3, CDHR2, MST1P2, PPP2CA, ADPGK-AS1, STAG3, TXNL1, CSK, GOLPH3L, KCNIP2-AS1, SKA1, IKZF4, LINC01089, UPK3BL1,
GATAD2B, FAM219B, SNHG16, PAN3-AS1, THSD1P1, H19, MLLT3, ME2, ACTL10, FIS1, MIR658, ZAN, KAT6B, BSCL2, RGMB, XRCC5, SMARCD3, NPFF, SESN3, MIR4800, LRRC40, RALGDS, SRRM5, CASD1, ZNF282,
ADAT3, TMEM64, ZBTB40, ULK1, AASS, MIR1227, RPL17, NICOL1, NT5C, TCF12, SLFNL1-AS1, CHCHD2, MIEN1, CRADD, PCOLCE-AS1, SNORA59A, GNB2, DCAF7, LINS1, SNHG19, NARF, PLPBP, UBE2Q2P1, POLR2J3, GGN,
SRP54-AS1, BTRC, NBAS, FAM185A, DIS3L2, ZNF37BP, GRIN2C, LAGE3P1, REX1BD, CADPS2, LOC100289495, CCNT2-AS1, CYP2R1, FBXL15, GSTP1, TCTN3, SMIM5, AP3M1, ABHD2, PPP3CB, PGAP6, PPP1R21, RNF10, LOC100506136, LOC100506472,
WASHC4, RPL13A, SMPDL3A, RBAKDN, GCNT7, ALG11, CCDC112, BET1, GPR135, EYS, POM121, SLC30A5, NUDT17, MGRN1, TMEM248, MTHFD2L, PEX11B, PDE3B, PHF10, DYNC2H1, LINC01004, NLRC4, TMEM129, MBD6, TBC1D12,
TMEM266, MAP1S, MIR1279, RASA4CP, HAGH, TMX3, SAP25, TRIM3, QPCTL, MKRN1, CRYZL1, STAG3L3, HMG20B, LRTM3, PNCK, PMS2P1, DLEU2, BTAF1, CACNB2, DNASE1L1, EPB41L4A-AS1, INSIG1, LRWD1, SLC75A1, FASN,
ATP7A, SERGEF, ZNF428, TSC22D4, KLHL13, CRACD, SRRM2-AS1, MAPRE2, SLC35B4, SIRT1, CLDN20, EP400, PRR7, DYNLT2, CCDC61, ZNF271P, MDH2, FUNDC2, DOCK10, LINC00926, SREK1, LMTK2, KDM7A, TCF4, ALDH18A1,
MIR4658, FAM184A, MT-ND4L, TKTL1, BTBD9, LOC100506606, GRIK1, RPS11, NBEA, TRA2A, FBXO24, UBE2D1, THAP8, PGAM2, GPX4, CHPF2, ANAPC5, HERC2P10, ZSCAN25, OGA, LIX1L, SNORA5A, CASTOR3P, TEKTIP1, METTL2B,
STAG3L2, TMEM240, ARMH4, MYH7B, ZNF174, DBF4, LOC283788, BCAS3, CCR10, COPS6, WDR41, OGT, MXD4, AGAP6, NARS1, RPS2, ARHGAP19-SLIT1, PRDM15, FNTB, CCDC125, TIPE1, NPAS1, HAGHL, TEN1-CDK3, TSHZ1,
DMTF1, LOC100129550, PGS1, ZFYVE27, SFI1, FDPS, IVNS1ABP, GNG13, ZNF182, PJA2, SNORD32A, ATP6V1F, ZNF407, SNORA32, RNF138, SNORA20, SLC25A53, EXOC2, CHIC1, GNPDA2, GIGYF1, GNB3, HSD17B11, MIR3176, DNAJC30,
NDUFB2, ZNF286B, LOC728024, SLC4A2, DYM, ZCCHC2, LINC00342, MIR590, TAPT1-AS1, RGS12, C18orf32, SUFU, PIAS3, FBXO15, ATM, PVRIG, CRYZ, ZC3H10, SNORD18B, FREY1, KLHDC10, MAP3K12, KIF11, RINT1, INTS15,
STK16, MIR1304, TBC1D19, CDHR5, ACVR1C, WASHC2A, BBS9, EOLA1, HPS6, GLB1L, ANP32A-IT1, CRAT, LOC100652925, SPON2, HERC1, ZNF767P, GBF1, NPPA-AS1, UTP14C, FRA10AC1, UBA52, ASIC3, RHBDD2, SLC1A1, KIF28P,
EFCAB10, RPLP2, STARD4, MEIOB, KRIT1, SNORD67, VPS13C, EZH1, NOP14-AS1, D2HGDH, PGP, MTMR10, NKPD1, BICRA, AGBL3, ADGRV1, ZFP14, MADD, USPL1, PFKFB4, DAZAP2, MGC27345, VPS33B, POLR2E, TMEM135,
UBL7, PMS2P5, USP48, TMEM117, ARSK, ZACN, EDEM2, CBFB, LMAN1, DPY19L2P2, MIR647, ZNF225, ZNF652, TSPAN12, PCGF5, PGAP3, TEX22, NEO1, YWHAG, ZNF436-AS1, APAF1, GGA3, STXBP5L, ZNF697, TNFRSF19,
TACC3, GPR162, IQCN, TRIM65, PELI2, ZNF224, CLN3, SNAPC2, ABCC4, UBXN6, TARS3, GPHN, RBFA, NUDT4, ARL6, IL12RB2, RPS19, IRS1, DLEU2L, IDS, BCORL1, ZNF195, TMED4, H1-10, ENTREP3,
ZC3HAV1L, DOCK4

Gene set: HCC1937
